Organism: Homo sapiens
Source: GenCC gene-disease validity submissions

Genes (1):
- UQCC3 (ubiquinol-cytochrome c reductase complex assembly factor 3): moderate (autosomal recessive, PanelApp Australia) PMID:25008109 PMID:28804536

Disease: mitochondrial complex III deficiency nuclear type 9
Identifier: MONDO:0014496
